# negative regulation of microglial cell activation (GO:1903979)

Organism: Rattus norvegicus
Source: miEAA, GO Annotations indirect mature

microRNAs (1):
rno-miR-27a-5p
